lipid metabolism, endoplasmic reticulum (M92)
Homo sapiens, Blood transcription modules (Li and others, 2014)

Genes (10):
- CYP1B1 (cytochrome P450 family 1 subfamily B member 1)
- CYP3A4 (cytochrome P450 family 3 subfamily A member 4)
- CYP3A5 (cytochrome P450 family 3 subfamily A member 5)
- CYP3A7 (cytochrome P450 family 3 subfamily A member 7)
- CYP4F12 (cytochrome P450 family 4 subfamily F member 12)
- CYP4F2 (cytochrome P450 family 4 subfamily F member 2)
- CYP4F3 (cytochrome P450 family 4 subfamily F member 3)
- MGST1 (microsomal glutathione S-transferase 1)
- PTGS2 (prostaglandin-endoperoxide synthase 2)
- TBXAS1 (thromboxane A synthase 1)
